Organism: Mus musculus
Source: MSigDB 2026.2.Mm, BioCarta pathways

Members (12):
Cd247, Cd8a, Cd3d, Cd3g, Ptprc, Cd2, Cd3e, Icam1, Itgal, Itgb2, Thy1, Cd28

Gene set: BIOCARTA_TCYTOTOXIC_PATHWAY
T Cytotoxic Cell Surface Molecules. Cytotoxic T cells are a key part of the cellular immune response, killing cells that display foreign antigen on their surface, primarily virus-infected cells. Transformed cells can also be detected and eliminated by cytotoxic T cells. There are two mechanisms by which activated cytotoxic T cells kill cells presenting specific antigen. One method involves the release of secretory granules containing perforin and granzyme to induce lysis of the targeted cell. Cytotoxic T cells also express Fas ligand to bind to Fas on target cells and induce apoptosis. Communication with and interaction with other cell types is essential for cytotoxic T cell function. Distinct types of T cells are characterized and their activities determined by the proteins they express on their cell surface. Cytotoxic T cells will only respond to antigen presented on the surface of cells bound to MHC I proteins, not antigens present in solution. The T cell receptor, with the multiprotein CD3 complex, is responsible for the recognition of specific antigens, triggering the activation and proliferation of cells. Cytotoxic T cell activation also requires additional signals provided by helper T cells in addition to signals provided by antigen-presenting cells. Thy1 provides a general marker of T cells, and the presence of CD8 protein that binds to MHC distinguishes cytotoxic T cells from CD4 positive helper T cells. CD28 expressed by T cells acts as a costimulatory signal with the T cell receptor when it binds its ligand, a B-7 coreceptor, on antigen-presenting cells. Inappropriate regulation of the costimulatory signal can lead to too great or too small of an immune response. Interaction of activated cytotoxic T cells is aided by increased expression of LFA-1, a cell-adhesion molecule that binds to ICAM on target cells. CD2 is a T cell adhesion molecule. Mice with a disrupted CD2 gene are largely normal and appear to have a normal immune system, but CD2 on cytotoxic T cells may assist in interaction with target cells.
